Gene list: MP_ABNORMAL_CORNEA_EPITHELIUM_THICKNESS
Species: Mus musculus
Database: MSigDB 2026.2.Mm, Mammalian Phenotype Ontology
Description: anomaly in the width or number of cell layers of the smooth stratified squamous epithelium that covers the outer surface of the cornea
Exact source: MP:0020853

Members (17):
Foxc1, Krt12, Ppip5k2, Bnc1, Dstn, Pitx2, Nrtn, Arsb, Krt14, Pax6, Foxe3, Krt4, Pltp, Pxdn, Msx2, Slc4a11, Lgr4
